TCEAL1 (Homo sapiens): relations recorded in curated interaction databases

TCEAL1 interacts with AMN1 (BioGRID) [PMID 33961781]; ARL2BP (BioGRID) [PMID 33961781]; C9orf40 (IntAct/BioGRID) [PMID 26186194, 28514442, 33961781]; CCNDBP1 (IntAct/BioGRID) [PMID 32296183]; CCNF (BioGRID) [PMID 36114006]; CDCA2 (IntAct/BioGRID) [PMID 26186194, 28514442, 33961781]; CDK2 (BioGRID) [PMID 33961781]; CHEK1 (IntAct/BioGRID) [PMID 26186194, 28514442, 33961781]; CITED1 (BioGRID) [PMID 33961781]; CUL2 (IntAct/BioGRID) [PMID 19615732]; DDX39A (BioGRID) [PMID 32393512]; DTL (IntAct/BioGRID) [PMID 26186194, 28514442, 33961781]; DYRK1B (BioGRID) [PMID 23602568]; EGLN3 (BioGRID) [PMID 26972000]; ELOC (IntAct/BioGRID) [PMID 19615732]; EYA3 (IntAct/BioGRID) [PMID 26186194, 28514442, 33961781]; FAF1 (IntAct/BioGRID) [PMID 26186194, 28514442, 33961781]; FEM1A (IntAct/BioGRID) [PMID 19615732]; FEM1C (IntAct/BioGRID) [PMID 19615732]; GMPS (IntAct/BioGRID) [PMID 19615732]; GPSM2 (BioGRID) [PMID 33961781]; HAUS7 (IntAct/BioGRID) [PMID 26186194, 28514442]; HOXB6 (IntAct/BioGRID) [PMID 20211142]; HOXB9 (IntAct/BioGRID) [PMID 26186194, 28514442, 33961781]; HSPA4L (BioGRID) [PMID 17353931].
TCEAL1 interacts with IFT43 (IntAct/BioGRID) [PMID 28514442, 33961781]; KDM3A (IntAct/BioGRID) [PMID 19615732, 26186194, 28514442, 33961781]; KLHDC2 (BioGRID) [PMID 33961781]; MAPK14 (IntAct/BioGRID) [PMID 23602568]; MAPK6 (IntAct/BioGRID) [PMID 26972000]; MCMBP (BioGRID) [PMID 26186194, 33961781]; NKX2-5 (IntAct/BioGRID) [PMID 35140242]; NUDT16L1 (BioGRID) [PMID 33961781]; PDCD5 (IntAct/BioGRID) [PMID 19615732]; PHF7 (IntAct/BioGRID) [PMID 26186194, 28514442, 33961781]; POGK (IntAct/BioGRID) [PMID 26186194, 28514442, 33961781]; PPP1R7 (BioGRID) [PMID 33961781]; PPP2R2A (BioGRID) [PMID 17353931]; PPP2R2D (BioGRID) [PMID 19615732]; PTPN11 (IntAct/BioGRID) [PMID 26186194, 28514442, 33961781]; RAB5A (IntAct/BioGRID) [PMID 29568061]; RELB (BioGRID) [PMID 27609421]; RFC1 (HPRD) [PMID 10353443]; RTF2 (BioGRID) [PMID 33961781]; SASS6 (IntAct/BioGRID) [PMID 26186194, 28514442, 33961781]; SBNO2 (BioGRID) [PMID 33961781]; SCNM1 (IntAct/BioGRID) [PMID 26186194, 28514442, 33961781]; SETD4 (IntAct/BioGRID) [PMID 24981860]; SSR3 (BioGRID) [PMID 17353931]; STAT3 (IntAct/BioGRID) [PMID 26186194, 28514442, 33961781].
TCEAL1 interacts with TCEAL2 (IntAct/BioGRID) [PMID 19615732]; TCEAL4 (IntAct/BioGRID) [PMID 19615732]; TDP2 (IntAct/BioGRID) [PMID 26186194, 28514442, 33961781]; TIPIN (IntAct/BioGRID) [PMID 19615732]; TP53 (BioGRID) [PMID 26186194]; TRIM25 (IntAct/BioGRID) [PMID 26186194, 28514442, 33961781]; TRMT1 (BioGRID) [PMID 33961781]; TRUB1 (IntAct/BioGRID) [PMID 28514442]; UBC (BioGRID) [PMID 28190767]; UBE2Q1 (IntAct/BioGRID) [PMID 26186194, 28514442]; UBL3 (BioGRID) [PMID 33961781]; UHRF1 (IntAct/BioGRID) [PMID 19615732, 26186194, 28514442, 33961781]; UROS (IntAct/BioGRID) [PMID 26186194, 28514442, 33961781]; USP11 (IntAct/BioGRID) [PMID 17353931, 19615732, 26186194, 26496610, 28514442, 33961781]; USP4 (IntAct/BioGRID) [PMID 26186194, 28514442, 33961781]; USP5 (BioGRID) [PMID 33961781]; USP7 (IntAct/BioGRID) [PMID 19615732, 26186194, 28514442, 33961781]; WDR4 (IntAct/BioGRID) [PMID 28514442, 33961781]; ZKSCAN4 (IntAct/BioGRID) [PMID 26186194, 28514442, 33961781]; ZNF503 (BioGRID) [PMID 26186194]; ZNF703 (IntAct/BioGRID) [PMID 26186194, 28514442, 33961781]; ZRANB1 (BioGRID) [PMID 35944360]; ZUP1 (IntAct/BioGRID) [PMID 26186194, 28514442, 29476094, 33961781].